GO term: lipid storage
Species: Mus musculus
Database: Gene Ontology annotations
Description: The accumulation and maintenance in cells or tissues of lipids, compounds soluble in organic solvents but insoluble or sparingly soluble in aqueous solvents. Lipid reserves can be accumulated during early developmental stages for mobilization and utilization at later stages of development.
Identifier: GO:0019915
Synonyms: lipid retention; retention of lipids; sequestration of lipids; storage of lipids
Parent terms: is a nutrient storage
Child terms with annotated genes: lipid transport involved in lipid storage (2); cholesterol storage (6); triglyceride storage (1); lipid droplet formation (22)
Aspect: biological process
Evidence codes: IBA biological aspect of ancestor; IDA direct assay; IEA electronic annotation; IGI genetic interaction; IMP mutant phenotype; ISO sequence orthology; ISS sequence or structural similarity; NAS non-traceable author statement

Genes annotated directly (37):
- Stat5b (signal transducer and activator of transcription 5B): acts upstream of or within, IGI with Stat5a (occurs in abdominal fat pad) PMID:9630227 | involved in, IEA
- Ldah (lipid droplet associated hydrolase): involved in, IEA
- Dgat1 (diacylglycerol O-acyltransferase 1): involved in, IMP PMID:10802663; IGI with Dgat2 PMID:21317108
- Bscl2 (BSCL2 lipid droplet biogenesis associated, seipin): acts upstream of or within, IMP (occurs in hepatocyte) PMID:23458123 | involved in, IEA; IBA; ISO
- Cry2 (cryptochrome circadian regulator 2): involved in, IGI with Cry1 PMID:23531614
- Apoc4 (apolipoprotein C-IV): acts upstream of, ISO | involved in, IBA
- Plin3 (perilipin 3): involved in, ISS; IBA; IEA; ISO
- Cd36 (CD36 molecule): involved in, IMP PMID:10772654; IBA; IEA; ISO
- Adig (adipogenin): involved in, IDA PMID:41196993
- Rbp1 (retinol binding protein 1, cellular): involved in, IMP (part of retinoid metabolic process; occurs in hepatic stellate cell) PMID:10487743
- Stat5a (signal transducer and activator of transcription 5A): acts upstream of or within, IGI with Stat5b (occurs in abdominal fat pad) PMID:9630227 | involved in, IEA
- Plin5 (perilipin 5): involved in, IMP PMID:21148142; IDA PMID:22675471; IBA
- Gba1 (glucosylceramidase beta 1): acts upstream of or within, IMP PMID:17954912
- Hexb (hexosaminidase B): acts upstream of or within, IGI with B4galnt1 (occurs in cerebral cortex) PMID:10021458; IMP (occurs in cerebral cortex) PMID:10021458; IMP (occurs in CNS neuron (sensu Vertebrata); occurs in trigeminal ganglion) PMID:7550345; IMP (occurs in CNS neuron (sensu Vertebrata); occurs in cerebral cortex) PMID:7550345; 22 more
- Dysf (dysferlin): acts upstream of or within, IMP PMID:24685690
- B4galnt1 (beta-1,4-N-acetyl-galactosaminyl transferase 1): acts upstream of or within, IGI with Hexb (occurs in cerebral cortex) PMID:10021458
- Lipa (lipase A, lysosomal acid type): acts upstream of or within, IMP PMID:31023823
- Hexa (hexosaminidase A): acts upstream of or within, IMP (occurs in cerebral cortex) PMID:10021458; IMP (occurs in CNS neuron (sensu Vertebrata); occurs in hypothalamus) PMID:14972652; IMP (occurs in CNS neuron (sensu Vertebrata); occurs in amygdala) PMID:14972652; IMP (occurs in CNS neuron (sensu Vertebrata); occurs in piriform cortex) PMID:14972652; 15 more
- Angptl3 (angiopoietin-like 3): involved in, IEA; ISO
- Acvr1c (activin A receptor, type IC): acts upstream of or within, IMP PMID:18480258
- Gm2a (GM2 ganglioside activator protein): acts upstream of or within, IMP (occurs in CNS neuron (sensu Vertebrata); occurs in cerebellum granule cell layer) PMID:9223328; IMP (occurs in Purkinje cell; occurs in cerebellum Purkinje cell layer) PMID:9223328; IMP (occurs in glial cell; occurs in cerebellum granule cell layer) PMID:9223328; IMP (occurs in glial cell; occurs in cerebellum molecular layer) PMID:9223328; 1 more
- Ffar2 (free fatty acid receptor 2): involved in, IMP PMID:16123168; IDA PMID:23589301
- Fitm2 (fat storage-inducing transmembrane protein 2): involved in, IEA
- Gla (galactosidase, alpha): involved in, ISO
- Cidec (cell death-inducing DFFA-like effector c): involved in, IMP PMID:18682832; IDA PMID:22144693; IDA PMID:23481402; IDA PMID:26733203; 5 more
- Cry1 (cryptochrome circadian regulator 1): involved in, IGI with Cry2 PMID:23531614
- Dgat2 (diacylglycerol O-acyltransferase 2): involved in, IGI with Dgat2 PMID:21317108; IMP PMID:21680734
- Plin2 (perilipin 2): acts upstream of or within, IDA PMID:12562852 | involved in, IBA; IEA; ISO
- Pnpla2 (patatin-like phospholipase domain containing 2): involved in, IMP PMID:21148142
- Lrat (lecithin-retinol acyltransferase (phosphatidylcholine-retinol-O-acyltransferase)): involved in, IMP PMID:14684738; IMP PMID:16115871
- Apoa1 (apolipoprotein A-I): acts upstream of or within, IMP PMID:8647961
- Fitm1 (fat storage-inducing transmembrane protein 1): involved in, IEA
- Cav1 (caveolin 1, caveolae protein): acts upstream of or within, IMP (occurs in mammary gland) PMID:11884617; IMP (occurs in abdominal fat pad) PMID:11884617
- Cidea (cell death-inducing DNA fragmentation factor, alpha subunit-like effector A): involved in, IMP PMID:12910269; IDA (occurs in brown adipocyte) PMID:18509062; IDA PMID:22144693; IDA PMID:26609809; 5 more
- Cideb (cell death-inducing DNA fragmentation factor, alpha subunit-like effector B): involved in, IDA PMID:26733203; IBA
- Bltp1 (bridge-like lipid transfer protein family member 1): involved in, NAS PMID:16545529
- Nrip1 (nuclear receptor interacting protein 1): involved in, IMP PMID:15155905

Further genes annotated to more specific terms (23):
- Sqle (squalene epoxidase)
- Aup1 (ancient ubiquitous protein 1)
- Npc1 (NPC intracellular cholesterol transporter 1)
- Mospd2 (motile sperm domain containing 2)
- Zfyve1 (zinc finger, FYVE domain containing 1)
- Smim22 (small integral membrane protein 22)
- Pisd (phosphatidylserine decarboxylase)
- Soat1 (sterol O-acyltransferase 1)
- Soat2 (sterol O-acyltransferase 2)
- Stard4 (StAR related lipid transfer domain containing 4)
- Negr1 (neuronal growth regulator 1)
- Ldaf1 (lipid droplet assembly factor 1)
- Dab2ip (disabled 2 interacting protein)
- Pla2g4c (phospholipase A2, group IVC (cytosolic, calcium-independent))
- Cds1 (CDP-diacylglycerol synthase 1)
- Fabp4 (fatty acid binding protein 4, adipocyte)
- Fabp2 (fatty acid binding protein 2, intestinal)
- Npc2 (NPC intracellular cholesterol transporter 2)
- Rnf213 (ring finger protein 213)
- Rab40c (Rab40C, member RAS oncogene family)
- Apoe (apolipoprotein E)
- Fabp1 (fatty acid binding protein 1, liver)
- Cds2 (CDP-diacylglycerol synthase 2)
